Organism: Mus musculus
Source: miEAA, miRWalk GO mature

microRNAs (8):
mmu-miR-124-3p mmu-miR-15a-5p mmu-miR-301b-3p mmu-miR-34b-5p mmu-miR-425-5p mmu-miR-541-5p mmu-miR-7b-5p mmu-miR-9-5p

microRNA set: GO0001817 regulation of cytokine production
